PCNA complex
Candida tropicalis MYA-3404, Gene Ontology annotations

A protein complex composed of three identical PCNA monomers, each comprising two similar domains, which are joined in a head-to-tail arrangement to form a homotrimer. Forms a ring-like structure in solution, with a central hole sufficiently large to accommodate the double helix of DNA. Originally characterized as a DNA sliding clamp for replicative DNA polymerases and as an essential component of the replisome, and has also been shown to be involved in other processes including Okazaki fragment processing, DNA repair, translesion DNA synthesis, DNA methylation, chromatin remodeling and cell cycle regulation.

Identifier: GO:0043626
Synonyms: PCNA homotrimer; proliferating cell nuclear antigen complex
Parent terms: is a DNA polymerase processivity factor complex; is a nuclear protein-containing complex
Aspect: cellular component
Evidence codes: IEA electronic annotation

Genes annotated directly (1):
- POL30 (proliferating cell nuclear antigen): part of, IEA
